Set: p52
Species: Homo sapiens
Database: Harmonizome dataset GeneRIF Biological Term Annotations
Set type: biological term
Association: gene-biological term associations from literature-supported statements describing functions of genes
Measurement: association by literature curation

Genes (20):
CCND1 RELA IKBKE TP53 NFKB2 GTF2H2 STAT3 BCL3 IKBKB PSIP1 IKBKG HDAC1 ERCC3 NFKB1 TNFRSF13C BCL2 CREBBP CHUK RELB AGER
